Organism: Schizosaccharomyces pombe
Source: Gene Ontology annotations
Aspect: biological process
Evidence codes: IBA biological aspect of ancestor; IMP mutant phenotype

Genes annotated directly (1):
- cdc48 (AAA family ATPase CDC48): involved in, IMP PMID:25963819; IBA

GO term: mitotic spindle disassembly
The controlled breakdown of the spindle during a mitotic cell cycle.
Identifier: GO:0051228
Synonyms: mitotic spindle breakdown; mitotic spindle catabolism; mitotic spindle degradation; spindle breakdown during mitosis; spindle degradation during mitosis; spindle disassembly during mitosis
Parent terms: is a mitotic spindle organization; is a spindle disassembly
